# negative regulation of G protein-coupled receptor signaling pathway (GO:0045744)

Organism: Homo sapiens
Source: miEAA, GO Annotations indirect mature

microRNAs (212):
hsa-let-7a-5p hsa-let-7b-5p hsa-let-7c-5p hsa-let-7d-5p hsa-let-7e-5p hsa-let-7f-5p hsa-let-7g-3p hsa-let-7g-5p hsa-let-7i-5p hsa-miR-1-3p hsa-miR-100-3p hsa-miR-106a-5p hsa-miR-106b-5p hsa-miR-1208 hsa-miR-122-5p hsa-miR-1229-3p hsa-miR-122b-3p hsa-miR-124-3p hsa-miR-1250-3p hsa-miR-1255a hsa-miR-1255b-5p hsa-miR-125a-5p hsa-miR-1270 hsa-miR-1271-5p hsa-miR-1273h-5p
hsa-miR-128-3p hsa-miR-1286 hsa-miR-1294 hsa-miR-1301-3p hsa-miR-1305 hsa-miR-130b-5p hsa-miR-143-3p hsa-miR-143-5p hsa-miR-146a-5p hsa-miR-148a-3p hsa-miR-148b-3p hsa-miR-152-3p hsa-miR-153-5p hsa-miR-155-5p hsa-miR-17-3p hsa-miR-17-5p hsa-miR-181d-5p hsa-miR-182-5p hsa-miR-183-3p hsa-miR-183-5p hsa-miR-186-3p hsa-miR-1909-5p hsa-miR-191-5p hsa-miR-192-5p hsa-miR-202-3p
hsa-miR-203a-3p hsa-miR-204-5p hsa-miR-20a-5p hsa-miR-20b-5p hsa-miR-21-3p hsa-miR-210-3p hsa-miR-214-3p hsa-miR-218-5p hsa-miR-22-3p hsa-miR-221-3p hsa-miR-223-5p hsa-miR-2277-3p hsa-miR-23a-3p hsa-miR-302a-3p hsa-miR-302b-3p hsa-miR-302c-3p hsa-miR-302d-3p hsa-miR-302e hsa-miR-30b-3p hsa-miR-30c-1-3p hsa-miR-30c-2-3p hsa-miR-3135b hsa-miR-3180-5p hsa-miR-324-5p hsa-miR-335-5p
hsa-miR-3606-3p hsa-miR-3614-5p hsa-miR-3652 hsa-miR-3659 hsa-miR-3661 hsa-miR-3663-3p hsa-miR-3689a-3p hsa-miR-3689b-3p hsa-miR-3689c hsa-miR-372-3p hsa-miR-373-3p hsa-miR-375-3p hsa-miR-378a-5p hsa-miR-3923 hsa-miR-3944-5p hsa-miR-421 hsa-miR-4269 hsa-miR-4297 hsa-miR-4299 hsa-miR-4316 hsa-miR-4325 hsa-miR-4328 hsa-miR-4418 hsa-miR-4423-5p hsa-miR-4426
hsa-miR-4430 hsa-miR-4433a-3p hsa-miR-4438 hsa-miR-4452 hsa-miR-4457 hsa-miR-4458 hsa-miR-4500 hsa-miR-4531 hsa-miR-455-3p hsa-miR-455-5p hsa-miR-4640-5p hsa-miR-4647 hsa-miR-4658 hsa-miR-4659a-3p hsa-miR-4659b-3p hsa-miR-4662b hsa-miR-4666b hsa-miR-4677-3p hsa-miR-4683 hsa-miR-4717-5p hsa-miR-4722-5p hsa-miR-4726-5p hsa-miR-4731-5p hsa-miR-4735-5p hsa-miR-4753-3p
hsa-miR-4768-5p hsa-miR-4770 hsa-miR-4775 hsa-miR-4781-3p hsa-miR-499a-3p hsa-miR-499b-3p hsa-miR-504-3p hsa-miR-505-3p hsa-miR-5089-5p hsa-miR-509-3-5p hsa-miR-509-5p hsa-miR-5094 hsa-miR-512-3p hsa-miR-513a-3p hsa-miR-513c-3p hsa-miR-519d-3p hsa-miR-520a-3p hsa-miR-520a-5p hsa-miR-520b-3p hsa-miR-520c-3p hsa-miR-520d-3p hsa-miR-520e-3p hsa-miR-520g-3p hsa-miR-520h hsa-miR-525-5p
hsa-miR-526b-3p hsa-miR-526b-5p hsa-miR-542-3p hsa-miR-551b-5p hsa-miR-5581-5p hsa-miR-5582-5p hsa-miR-5589-5p hsa-miR-5696 hsa-miR-574-5p hsa-miR-578 hsa-miR-579-3p hsa-miR-590-3p hsa-miR-6088 hsa-miR-619-3p hsa-miR-619-5p hsa-miR-620 hsa-miR-627-3p hsa-miR-631 hsa-miR-648 hsa-miR-6501-5p hsa-miR-6504-3p hsa-miR-6506-5p hsa-miR-6508-3p hsa-miR-6512-3p hsa-miR-664b-3p
hsa-miR-6715b-5p hsa-miR-6720-5p hsa-miR-6731-5p hsa-miR-6744-5p hsa-miR-675-3p hsa-miR-6758-3p hsa-miR-6760-3p hsa-miR-6779-5p hsa-miR-6780a-5p hsa-miR-6788-5p hsa-miR-6790-5p hsa-miR-6807-5p hsa-miR-6809-3p hsa-miR-6817-3p hsa-miR-6818-5p hsa-miR-6833-3p hsa-miR-6840-5p hsa-miR-6849-3p hsa-miR-6853-5p hsa-miR-6867-5p hsa-miR-6873-3p hsa-miR-6875-3p hsa-miR-6878-5p hsa-miR-7151-3p hsa-miR-7159-5p
hsa-miR-744-3p hsa-miR-744-5p hsa-miR-769-5p hsa-miR-7850-5p hsa-miR-8085 hsa-miR-873-5p hsa-miR-877-3p hsa-miR-887-5p hsa-miR-93-5p hsa-miR-942-5p hsa-miR-96-5p hsa-miR-98-5p
